Organism: Homo sapiens
Source: ChEA3 tissue library, other lower GI
Content: genes co-expressed with the factor in samples of this tissue

Co-expressed genes (300):
DRAXIN, NOS2P3, CCNB3P1, RP11-358L22.2, FGF22, ABCB5, C5AR2, GMEB1, CTC-454I21.3, ACTL7B, RP11-346I3.2, PRSS29P, CTC-518B2.8, CYCSP5, RP11-350D23.4, RP11-471G13.2, LIN28A, CTD-2313J17.3, PYDC1, MRPS15P1, EIF4A2P3, EIF1P7, SNRPGP2, AC074019.2, RP11-346J10.3,
CACNG8, RP5-837O21.2, RPL5P17, RP11-458F8.3, RP11-111M22.2, RP11-429P3.2, RP11-345J4.5, CROCCP1, DHX9P1, LHFPL4, BTBD7P1, PRXL2C, STAG3L3, CCL5, AC002985.3, RNF113B, RNASE10, FRG1FP, MEMO1, CCNG1P1, AC005262.4, CTD-2319I12.10, RP5-859M6.1, SNX29P2, GNAQP1,
OLA1P2, YTHDF2P1, RPL10P14, ATP1A4, ATAD3C, AC083899.1, GP6, GAPDHP66, CTB-167G5.6, BNIPL, AF146191.1, SMAGP, AC025335.1, TMEM130, SCRG1, ZNF620, CCDC142, RPS6P20, RP11-2I17.1, RBFOX3, LL0XNC01-221F2.2, FOSL1P1, KRT8P15, E2F3P2, FBXO27,
CYP8B1, CHST12, RTBDN, SLCO1A2, RBM22P2, OPA3, AC074367.1, INSYN1, CCL16, RPL39P5, SLC35E3, LYPD5, ACOT9, ART3, PUS1, RP4-569D19.5, C3orf62, RPL12P35, TRNAU1AP, RP1-34L19.1, EFCAB5, POLR1C, CTC-543D15.1, RARRES2P4, ZKSCAN3,
MAP1LC3C, MTND1P9, WHAMM, CTC-539A10.7, RP11-804M7.1, LRRC27, CTB-159G17.3, ZNF382, CHRNB4, AC069154.4, ARHGAP42P5, CCR4, GEMIN6, ST18, DYNC1I2, RP11-401L13.4, RP11-624J6.2, VPS26AP1, METTL2B, RP11-497H16.8, ZNF556, CAPN12, CASP14, DHFR2, RP11-567M21.3,
EIF5B, SUN3, UPF2, AP1M1, GP5, RP11-14I17.1, SCAND2P, RPL32P3, SNRNP27, RND1, UIMC1, BNIP3P28, RPL5P34, FRMPD1, ZNF385B, AC008132.13, ZNF567, RP11-43P5.1, CYP3A43, MYT1L, RPSAP51, RP11-307A17.2, FOXRED1, METTL21A, ZNF665,
NEUROD2, NSRP1, ZNF774, TRIM41, AC004953.1, CCDC54, CD28, KIN, WDR76, AC069542.1, MGAT4EP, PDE6B, CICP27, RP11-566K11.2, RP11-578F21.2, DOCK8-AS1, RP11-385J1.3, TNFSF9, TRUB2, SPATA31A7, PCNX2, RP4-583P15.14, MPRIPP1, SLC35E4, RP11-383F6.1,
BORCS8, HMGB1P5, NRDE2, SHOX, SPRYD4, DDX51, RP11-496D1.2, ANKRD20A8P, SGO2, RP11-613M10.8, SNUPN, ROBO4, ORAI2, RP5-1198O20.5, RP11-444E17.6, ADM5, ZPR1, RP11-44M6.3, CNPY1, AAK1, FTLP14, TTYH1, ETF1P2, MTG2, KBTBD12,
HEPACAM, LTBR, METAP2, ZNF283, BBOF1, TUBGCP2, HEMK1, CNR2, CXorf38, AP006285.1, AP006285.2, ERICH1, XPNPEP3, RCC2P6, P2RX5-TAX1BP3, AC110926.4, RP11-583F2.1, ORC6, ARGFXP1, SUMO3, MAP4K2, C17orf75, MOBP, RP11-177B4.1, PIGL,
TRMT10B, LDLRAD2, RP4-701O16.5, REXO1L1P, CFDP1, KRTAP9-6, ARB2A, FAM133B, KCNJ14, LAIR1, PCDHGA5, ANKRD30BP2, GOSR1, RPS11P6, MPO, SLC7A14, GFOD2, RNPC3, NANOGNB, GIGYF2, CR392000.1, WIPF2, BPIFB1, RPL4P3, PIDD1,
FOXH1, CD200, TCP10L, MTND4LP30, FTLP6, RP3-472M2.2, ZNF724, POLR1G, DNAAF1, MEIS3P1, GDPGP1, NANS, PSPN, ZNF483, HRK, ZBTB8A, HRH4, CABYR, CTD-3092A11.3, ZNF383, YIPF4, MRPS17P1, MTCO2P22, MTND4P30, DUOXA2,
IGHVII-23-1, RP11-567O18.1, MTO1, RP11-34P1.1, CDK11A, ACOXL, CRLF2, ZNF696, ATP5MGL, ANKRD11, GPR141, BRD4, FO538757.1, SYCE2, TOR2A, NGF, BPI, BRICD5, DUSP28, KCNG4, MMP13, SH2D3C, UBE2Q2P1, CATSPERG, ZSCAN5A

Transcription factor: ZIM3 (zinc finger imprinted 3)
